Organism: Rattus norvegicus
Source: Rat Genome Database disease ontology annotations
Evidence codes: IEP expression pattern

Genes annotated directly (3):
- Bdnf (brain-derived neurotrophic factor): treatment, IEP PMID:29882089
- Ntrk2 (neurotrophic receptor tyrosine kinase 2): treatment, IEP PMID:29882089
- Penk (proenkephalin): IEP PMID:24090157

Disease: Anhedonia
Inability to experience pleasure due to impairment or dysfunction of normal psychological and neurobiological mechanisms. It is a symptom of many PSYCHOTIC DISORDERS (e.g., DEPRESSIVE DISORDER, MAJOR; and SCHIZOPHRENIA).
Identifier: DOID:9006604
Synonyms: Anhedonias; Physical Anhedonia; Physical Anhedonias; Social Anhedonia; Social Anhedonias
Parent terms: is a Neurobehavioral Manifestations
